SALL1 (spalt like transcription factor 1)
Homo sapiens, ChEA3 tissue library, urinary

Content: genes co-expressed with the factor in samples of this tissue

Co-expressed genes (300):
KLHL14, GRIK5, NEO1, WT1, ITM2C, SMO, BCL9, NR2F2, ZMYM3, NPR1, WASF3, FAM171A1, GPC3, NR2F1, DACH1, UNC5C, SSBP3, TEAD2, COL26A1, ROBO2, CACHD1, TENM4, KBTBD11, NREP, ZNF300P1,
ZNF423, FGFR2, RCBTB2, LTBP4, IL17RD, HOXC10, PIP4K2B, TRIL, EMID1, RTL5, PCDHGC3, ELFN1, TSPOAP1, ADAMTS15, LRRC4B, TRABD2B, ZNF618, NTRK2, ZNF467, FGFR1, PIANP, PNMA8A, PKDCC, BCL7A, TSPYL4,
SHISA3, FZD1, ALDH1A2, CDH20, AC009336.19, TMCC3, HOXD4, MEST, DENND5B, SPOCK2, DNM1, DGKK, ITGA8, HEPH, DTX3, GPR173, PRDX3P3, PAX2, LRRC30, HNF1B, CLSTN3, CNTFR, PATZ1, CXCL12, HOXD10,
FBN3, ZBED3, NCAM1, TCF21, ZSCAN18, SHROOM3, CRB2, DCC, MXRA8, ZNF300, GAL3ST3, AUTS2, ARNT2, BMPER, SOX12, ABCA2, DNALI1, PTPRD, TRIB2, TMEM178A, TMEM100, COL9A1, PTPRG, NINL, SLIT1,
DOC2B, PCDHGA2, PLCG1, MEX3A, EYA1, CLSTN1, BCAM, CNTN5, TSC22D1, CRMP1, PCDHB15, RIMBP2, PBX2, ZCCHC3, FOXC2, GPRC5B, ST8SIA2, CLDN19, LHFPL3, LMX1B, PCDH18, DPP10, LGR4, FGD1, LYPD1,
EFNB3, HOXA9, CTDSP2, OBSL1, LAMC3, TTC28, HNRNPDL, PDGFC, SMARCD3, ARHGEF17, CLCN5, RP11-366M4.14, CXXC5, ZBTB46, MDK, HOXD11, DCHS2, CUL7, HOXA3, EFS, REC8, LDB1, CLIP3, TIA1, SLC22A17,
SIX5, KDM2B, ZNF362, SYNGAP1, PAX8, LGI2, ADAMTS16, NAB2, EBF4, HIPK2, FZD7, FRAS1, AIF1L, TLE1, HOXA5, DNMT3A, DDAH2, HOXC4, MAGED2, PCED1A, ZNF496, C1QTNF3, C20orf96, ROR2, LRRC75B,
ZFTA, DACT2, KIAA1549, SIX2, HDAC6, COL2A1, MT-ND1, GDNF, PRDM11, MYEF2, FAM171A2, SLC5A8, ARMCX2, HOXB3, MOXD1, CCDC198, NDN, RNF144A, CRLS1, TSHZ1, CACNA2D2, UNCX, BACE1, ACVR1B, ZNF135,
JPH4, RSPO1, ZNF516, KIF26B, HOXD9, CCDC8, ETV1, ATN1, DCAF5, NES, CA11, SBK2, ARGLU1, HOXB6, NNAT, WDR86, MYH10, CPXM1, PODXL, PTMS, RTL6, MFAP2, SDC2, FAM20C, MNMIP1,
KLHL13, PALM, APLNR, AHDC1, ZBTB5, ZNF334, OPCML, SPTB, LRP4, LAMB1, B4GALNT4, SPSB4, MAGED4B, PLEKHG2, GIGYF1, RCOR2, ING4, PCDH15, PNMA3, APBB3, PTOV1, OR51A9P, BAHCC1, ARHGAP4, KNDC1,
GPC2, FGF17, ISM1, HOXB8, BMP7, PTPRO, FERMT2, BMF, SULT1E1, ILDR2, ZNF608, CCDC88C, LRRN4, HOXA10, GNAS, EDN3, DCHS1, SCUBE3, CLIC5, GJA3, ECEL1, RP11-57G22.1, RP11-440D17.2, DPP6, MEOX1,
RAB34, STK36, AGTR2, CRELD1, TEX26, GLG1, ADGRL2, FKBP10, NHS, DBN1, CRTC1, TOB2, TBKBP1, RP11-834C11.12, IGF2BP2, IKZF4, HIP1R, COL9A2, SLC32A1, RUSF1, ETV4, RHPN1, TMEM98, HOXB5, VASN
